Gene list: HP_ABNORMAL_VERTEBRAL_ARTERY_MORPHOLOGY
Species: Homo sapiens
Database: MSigDB 2026.2.Hs, Human Phenotype Ontology
Description: Abnormal vertebral artery morphology. An anomaly of the vertebral artery, the major artery of the neck that originates from the subclavian artery and merges to form the single midline basilar artery in a complex called the vertebrobasilar system. [https://orcid.org/0000-0002-0736-9199]
Exact source: HP:0030321

Members (6):
COL5A1, HES7, KLHL20, ADAMTSL1, SMAD2, EMILIN1
